# Natural killer T (NKT) cells, Lung and lymph node

Organism: Mus musculus
Source: singleCellBase
Tissue: Lung and lymph node

Markers, PMID 32183351 (4):
Cd3e Nkg7 Ptprc Thy1

Papers: Comparative Molecular Analysis of Cancer Behavior Cultured In Vitro, In Vivo, and Ex Vivo
